SMC1A (structural maintenance of chromosomes 1A) (part 1 of 4)
Homo sapiens, TFLink, small- and large-scale evidence

Targets (13579):
VWDE, MRGBP, RPS17, CRIPT, MTCP1, SYCE3, HIVEP1, HOXC10, HERC1, IVNS1ABP, NOL6, GTF3C3, CASR, FNBP1L, ACOT4, MRPS26, MDC1, RNF146, RAB15, ARSF, SEMA4C, TMEM208, UBE2M, ALDH1A2, TERF2IP,
BCL3, NUDCD1, NAGK, DHDDS, SORD, KCNH6, ZCCHC18, SLBP, CBR1, MAZ, RAB3D, SLC35B4, PCDHB10, TNFRSF1B, STKLD1, COL4A3, MAX, ZNF283, PSMC2, PLCL1, YTHDF2, PTPN22, SAMD8, QTMAN, MEF2D,
SHBG, LGI1, SART3, RAB5C, GEM, KIF21B, DRD1, POFUT2, SDC2, NAP1L3, LNX2, R3HDM4, LAMTOR4, LATS2, CTPS2, NAXD, PFKFB2, ALDH18A1, YWHAQ, ST6GALNAC6, ZP3, PDS5A, MARCHF10, GFOD1, ADAMTSL4,
PRR11, KLF3, COQ10B, MCF2L2, HEY1, AAAS, PCGF1, GMPPB, FAM81A, ATAD1, HUS1B, KCTD16, OSBPL2, DSG3, GNL2, CT55, ACVR1B, GSTM4, IFT172, TIMM10, STOML1, DCP1B, RNF19B, HIBCH, POLR2L,
TRIT1, ENKD1, CYFIP1, AGMAT, THAP3, BRD8, CAPNS1, ZNF513, ZNF285, SEPTIN6, BOLA1, UBR7, MED27, CYTH3, ATF7IP, SAMM50, DHX36, NDUFS1, EFHC1, NDC1, CNGA1, CIBAR1, HPCA, APOBEC3G, PLD6,
MARCHF1, KCNK12, BCORL1, PTPN3, EIF4EBP3, APRT, ERICH1, GCH1, MTMR12, GRAMD1A, CAPN2, TDRD3, NBEAL2, TXNRD2, NLRP8, ZNF304, TSSK3, TEX9, CNBP, SLC35F4, TIMMDC1, KRTAP12-1, DCLRE1C, ASS1, MAP7,
ATP5PB, ACOX1, CASP9, DDX18, CSNK1E, CLHC1, ZNF558, UEVLD, FAM167A, MRNIP, FHAD1, PRRC2B, E2F2, TSR1, SENP2, FOXP1, REEP3, PSMG2, ZNF670, CTXN1, MYL6B, C7orf25, RGS5, RILP, DEPP1,
TSPAN4, ADAMTS20, PLEKHA8, RNF111, LAP3, POLR1D, KLHL2, ANKRD29, CCN2, CHRAC1, QPRT, CNOT8, TPCN1, SLC11A2, COQ7, FBXO7, MRPS6, UACA, TSPAN33, PSMA3, GLRB, NLRX1, DCTN1, SLC25A15, PHETA1,
POLR2H, PPP1R35, FANK1, ZNF787, MAB21L3, CNKSR3, COL27A1, PCDHGB2, AFAP1L2, CHL1, SPINT2, GBE1, SLC35F1, MACIR, STAT2, TRAV30, VIT, ZNF605, NECAP2, TMEM63A, ZNF324, TP73, RDH5, EGFL7, PCM1,
HAAO, PPM1B, PHF13, BHLHA15, NR2C2, ACLY, CTU1, SLC10A3, AIRE, GALNS, SLCO4C1, PLEKHA6, MZT2A, SLAIN1, HAUS3, RNF144A, ALG10B, HEBP2, YPEL1, ASL, VIPR1, FCHSD2, SAAL1, LMF1, HTT,
FKBP4, SOWAHB, IL5, NEK7, SESTD1, S100A16, MISP, CASP10, TRIB3, ELMO2, TMPRSS11F, LOC440313, GET1, LOX, MALT1, MACROD2, HARS2, RNF216, E2F7, CEBPB, UPK1B, JAK2, UVRAG, AAR2, SRD5A3,
ZFYVE19, METTL17, TRBV30, ANAPC13, MRPL9, SLC35A2, DGAT1, DIO2, PLAAT3, VILL, SLC67A1, DVL2, SLC2A13, LRRC17, ZPBP2, PTPN18, SYNGR1, DUSP19, ANKRD46, MRPS2, HTR1D, ZC3H3, GSK3A, CPPED1, CHIC2,
HPRT1, HOOK3, MFSD6, C1S, SEC14L1, TBC1D7, ISM1, TEDC1, SLC38A5, KSR2, TTC27, KLF15, TTLL10, DACH2, RBM26, SLC66A1, FSIP1, NPY1R, CCL26, ZNF764, RALGAPA1, MARCHF6, SPATA6L, TP53INP2, HEY2,
MICU2, AK2, ESF1, ITGAV, RPS6KA3, KIFC2, MICOS13, CEP78, UBE2J2, ELFN1, CHST15, DHX16, NUDT4, CHAF1A, CAPZA1, CYB561D2, FYN, PLAA, ADAM23, LRP12, MITF, GYS1, BARHL1, HSPA5, TMX2,
METTL2B, ZNF146, DTYMK, LRP10, ZNF76, ARSJ, NEDD4L, ANGPTL6, DNAJB9, CDKL4, COQ8B, CCDC178, CDH3, PML, CENPS, SHISA5, FGD6, CAPN8, CBX6, NSUN4, MCF2L, RBP5, SSR3, MALSU1, LCN15,
LIN9, SPART, ZNF432, ZNF850, ZNF649, CIMIP6, NDFIP1, PES1, ZNF839, ZNF317, UNC119B, BAG5, SPIN4, RPS6KB2, ITM2C, WWOX, SLFN5, SYNE4, CATSPERQ, TRPC6, ARL1, SPTLC2, PTPRU, PTRH1, AFG2B,
LARP1B, TSPYL1, SIAH1, QDPR, ZNF628, ARHGAP29, CTRB2, BRAF, NAMPT, GOLGA7, OSGIN1, DDX52, DPY19L3, RAP1GAP2, CC2D1A, KRABD3, STIMATE, MAPK1, APPL2, TFR2, METTL4, DRC1, SRPK1, C22orf39, PCDHGA8,
HAVCR2, SHQ1, TERB1, IFT70B, MOS, NDUFA2, ZNF655, HAS2, HMGN1, WDR45, SPTAN1, CELF3, FH, GNS, EIF3A, CAPN14, GALT, SOCS6, WASHC4, NME6, PSG11, LSM14A, ARHGEF38, SLC25A42, TRDV3,
C19orf44, NOVA1, KIF27, SLA2, RNF175, ZNF625-ZNF20, PSMC1, ZRANB2, HIP1R, MAGEH1, RBM12, NDUFA10, LARGE1, INO80D, BSDC1, CHAC1, USP21, TSPAN31, TSEN15, BDH2, BZW1, NOS1AP, SPEM3, AP3M2, PGRMC2,
TRNAU1AP, CIITA, CHD6, C1QL2, ZNF184, MLX, DTX3L, CLDN3, TMEM18, NTMT1, CETN1, RBPJ, BATF2, PIK3CD, FAM76B, PEAR1, TP53, SLC2A1, CPLX2, EEF1A2, UCP1, MROH6, SPSB1, ABCA13, FEM1B,
FLYWCH1, ATP5MC3, HBP1, PIERCE1, WSB1, STMP1, LYSMD2, FOXJ3, LPIN3, SCYL1, NCBP3, RAET1E, TMSB15A, WDR12, GNA15, F5, KBTBD13, NUDT3, MEST, SAA1, UGGT1, FOSB, SELENOF, TRMT1L, FMNL2,
CFAP410, CYC1, SLC30A10, CDK5RAP2, SIPA1L3, ODF2, CTSH, AP3S1, GLUD2, SPIN2B, KIAA1328, PNP, ETFRF1, FAM174A, PTPN13, PHF7, AADAT, PIKFYVE, TRAF5, HADHA, CFAP100, DGKI, GSPT2, PKD1, HSD11B1,
PPP3CA, IER5L, RNF113A, SDR42E1, POC1B, GRPEL2, JUN, CIAO3, RARG, NUP43, BFSP1, PILRA, DOCK11, ATP7A, PPP5D1P, RNGTT, SEMA3C, SLC44A4, STK3, GTF2A2, NDUFB10, SCG2, ZNF572, PIGO, MARCHF3,
EFNA1, PIGL, ZBTB12, NAP1L1, GJA5, PARP1, DNAH11, BUB1, KIF3B, GBF1, NAA60, SLC29A1, SPATA20, LRRC8B, CRY1, XRRA1, ITPK1, TMEM135, STEAP2, TMEM101, TBC1D23, C2orf81, ALOX5, FABP5, EDF1,
DBI, CDC34, MRPL50, PLCXD3, MTMR9, IL1R2, IGSF8, PROSER1, KLHL25, MARK1, SRRM2, EPHA3, NR2E1, ZNF134, ABCG1, GMCL1, STAB2, EML2, INAVA, SDCCAG8, KIF19, TRIM4, ATOSB, PSMA4, MT-CO1,
SIRAL2, DNAJB6, CFAP69, SHLD1, TOPBP1, MYRF, TMEM147, PLOD1, TRIM23, ZNF774, FERMT2, PMF1, BBS4, TSC22D4, RAB40B, LTBP2, KRTAP2-4, WWTR1, C19orf47, FZD2, TBC1D20, TP53I3, C2orf68, ALDH16A1, TUBGCP3,
GOLGA2, TRPT1, EXO5, PPP3CB, LLPH, AACS, ITGB3BP, UGT8, MAP3K7CL, TBATA, MBOAT1, GSS, CDK6, H2BC17, NUFIP2, ZFP42, SAXO4, NMRK2, GAN, CSTF1, HDAC3, PTPRE, HMGB1, SLC43A3, PDXK,
ZNF286A, SNX1, FBXO17, KICS2, MRPL17, DYSF, CEP97, AMDHD1, GPR162, IL36R, CCNB2, ARL2-SNX15, ANGEL2, CNST, GFI1, SCN9A, LYSMD3, ENO1, STARD7, FOXL2NB, RAMAC, VPS33B, JKAMP, SMIM15, CCNB1IP1,
COL4A4, ELP1, CDK11B, ZFHX3, SUN1, C14orf93, PPARGC1B, ARHGAP42, USP32, PRSS38, SWSAP1, ZNF687, KIFC1, HSD11B1L, RHPN1, TAF1C, PGD, AKNA, HECTD3, DOLK, ZBTB25, TPD52, G3BP1, CEP164, POLG2,
ZNF83, SUMO4, OSBPL10, ALDH3B2, FASN, CHID1, DYNLT2, RASEF, AP1M1, ENPP4, SDK1, ARMC5, SIM1, SYN1, PSME2, VAPA, BBLN, CDC6, CEACAM1, SNX8, C2CD4A, KATNAL1, LSS, MOCS3, YPEL5,
KLRC4-KLRK1, HYCC2, CFAP300, FAM120AOS, UPP2, CCDC82, LIPA, TENM4, MME, CD164L2, HOXB9, RRAGD, TRIP12, SLC12A6, FARSA, RAB6A, WDR81, P4HA3, ZNF106, RNF217, TCF4, DGKH, L1CAM, NES, TTC32,
GPR143, STRA6, TMPRSS11E, WTAP, NKAIN4, ENKUR, RAB1A, MRPS15, TTF2, BNIP2, DNASE1L3, RABL6, ZNF713, HOXC5, UHRF2, KCNA3, GML, MYOM3, CHTF8, RPL10L, UBE2W, NUDT4B, SPRED3, RPL14, COPS7A,
PCOLCE, CCNT2, HHATL, PITX2, PKD2L2, CNP, UBA5, RPS3A, ZFPM2, TUT7, MC5R, ELP5, GRHL2, KDM4D, C6orf136, TRIM41, CUEDC1, BMP4, CALR, ADAT2, KCNC2, ZNF813, SETBP1, ZFR, MRPL43,
NME9, RAB5IF, FBXO2, PCDHGB4, RANBP10, TUBA4A, CENPC, GADD45G, TMEM74B, ZBTB11, CCDC86, ENHO, ZCCHC9, SBSPON, WIPF3, NRARP, LAMP1, EDC4, PRC1, GASK1B, SDE2, P4HTM, MED18, SELENON, MICAL2,
MRPL42, ANGPTL8, MBIP, CALCA, TBC1D29P, CD163L1, TPRKB, SLC30A9, BRAT1, ALG12, N4BP2L2, ATP6V0D1, MRPL28, RASGRF1, ACE2, USE1, AKT3, IFNB1, CDH11, RAB3GAP2, PWWP2B, FLVCR2, ARSI, KBTBD4, SLC39A14,
MAN2C1, CNOT4, NLRP12, NR0B2, ADGRV1, MESD, ROBO2, CERK, TMEM161A, RC3H2, S100A5, SLC37A3, MTRFR, SPIRE2, STARD9, ZNF619, AVPI1, POC1A, LRRC34, VPS41, WDSUB1, BRF1, PRRT1B, HSD17B7, SLC25A13,
ADPRM, RBPJL, ZCCHC14, RALA, COP1, ZFAND4, CCDC93, LYST, MIR9-1HG, P2RY14, VOPP1, SETD1A, C20orf96, DDX50, ABI3, GEMIN4, VTI1A, ACP1, SGMS2, NR6A1, AFTPH, SDAD1, FKBP9, PLEKHF2, DPH3,
CFAP97D1, JDP2, IL6ST, TOM1L1, DHRS13, ZNF444, CRYBA2, PTEN, HBS1L, ZBTB45, DNAJC30, SPAG4, GOLM2, POLR2J3, RAB12, CD44, THRAP3, MANSC1, DEPTOR, USP31, CRHR1, XPNPEP3, SEMA3E, FAM111A, MGME1,
KCNS3, RUNX1T1, ASAH2B, USP14, PSMD8, TMEM98, HSPA13, TOMM40, NDEL1, SMN1, TFAP2C, SPPL2B, ZNF585B, OXTR, RND2, SAFB, TMEM14C, DDX41, PRPH, GTF3C5, CTTNBP2, MYO5B, CNTNAP3C, SLFN11, NCKIPSD,
TUBB8, ABCC3, MINK1, ZNF439, ZSCAN20, CREB3L3, GANC, TEKT1, TM4SF19, ZMYND12, DECR2, USP48, CRYL1, PCCB, MBTPS2, GRIN2A, C1QL3, RDH13, RMC1, CKAP2L, SGMS1, MUC4, HLA-DMA, BEST1, FBXO39,
WWC2, RHBG, RNF187, PDGFRB, ECE2, UBE3D, GPR37, MLF1, P2RY10, PSENEN, NECTIN4, CHRNA4, PSKH1, GALK2, CST2, CAMK4, IPO9, MXD4, EHD4, ARNT2, MTCL3, PEAK3, TMEM91, KLHL4, ZBTB37,
PRAG1, FASTKD4, NUDT17, PLXND1, TPK1, ZNF512, NSFL1C, CD2AP, NUP88, ATP5MF-PTCD1, NUMBL, PIAS4, MED21, STEAP3, CCKBR, USP34, GPHN, RBM12B, GEMIN6, CUL4A, SCAF11, CRYZL1, H2AX, ASB4, ZFYVE1,
TCTN2, CCDC59, DENND6B, MUTYH, RNF6, ULK2, SDF4, DEF8, TRIM27, MAP6D1, PARP12, BLOC1S4, GOT1, FOXO1, RASSF6, MDK, HNRNPLL, ARHGEF40, LHFPL6, PCGF5, ATAD3A, ACE, C2CD3, SLC35H1, C12orf42,
ABT1, AP5M1, C8orf76, TMEM44, C6orf141, LIN54, CILP, TPCN2, PSMB6, NFIL3, TMEM165, TUBA1A, TMC8, CDK5R2, SLC4A3, KANK1, GDF15, ACD, FBXL19, CXCL5, THSD8, LMAN2, MAPKAP1, SRSF11, URM1,
LIN28A, MLLT3, C5AR1, CPA5, CIPC, ATG2B, PLSCR3, TSTD3P, ADA2, ZNF343, TECPR1, NCMAP, TST, IL17RA, NEIL3, TRGV10, CCDC9, SYNPR, S100A2, TSSK6, MCTP2, ACBD5, SH3BGRL2, FAR2, SLC66A1LP,
BIRC6, RAB13, NAA80, RTTN, LMO1, ZWILCH, CLIC4, NPY2R, MRPL3, DMRTA1, NAE1, AKT1S1, YTHDF1, TRAV8-4, RNASEH2B, PLCE1, DLX4, S100A12, BPHL, CISD2, EOLA1, LAGE3, LHX3, EAF2, EIF3I,
SYNRG, AMPH, TMBIM1, GNB4, ZNF14, ITGAM, ACTA2, PPFIA1, DRAM1, SPRY4, DDX60L, IRF2BPL, PMM2, ANKRD42, ACOXL, AGBL4, COG4, DNAJB4, ZNF879, SEC16B, ERVK3-1, ELMOD1, KLF7, OCEL1, PTPRH,
USP1, PHYKPL, SYCP2, RBAK, GGH, PREB, SNRPB, ZNF565, ZBTB47, RPRM, ATXN1, NPR3, TBC1D9B, HCN1, PHLPP1, CHEK1, ZNF768, DOK6, NEMF, ZKSCAN7, PLAUR, USP42, USP22, SEZ6L, SLC35D4,
RLIG1, ZCCHC4, MOAP1, ST13, ZNF274, AKAP9, POLR2D, CHRD, PET117, MEGF9, MKS1, COQ5, ACO1, AKAP6, SEC11A, HES1, NEUROG2, VEGFB, ANO3, SNAP47, GSTM3, GGNBP2, TMCO6, SLC17A6, SLPI,
COG5, EPS15, PCGF2, TMEM51, RABL2B, ASDURF, SUPT3H, FZD4, TPGS2, FBXL13, STX3, CD99L2, EIF3B, FILIP1L, MTERF3, NDUFC1, TRPM2, CHCHD10, ACOD1, KPNA3, FAM133A, RFX3, SIKE1, ETF1, RIMS4,
ATP11A, LOC112694756, PARP16, EEF2K, TECPR2, RAB11A, SNF8, YES1, PROSER3, INSR, PKP4, GTF2H1, PHRF1, MT-ND1, SCAMP3, AGA, CNTNAP3B, PNPLA2, DCK, COG6, CARTPT, POM121C, TRPA1, ZNF527, TRAFD1,
IST1, RGS9BP, FAM114A2, HEXB, CTTN, MRPL13, TOX, ATP6V0E2, ASB6, SPINK2, C10orf53, TM9SF3, HACD1, ARF1, P2RY2, GATB, LCE1F, FOSL2, TMPPE, LSM2, C1GALT1, SNAPC1, UBE2L6, KDM2B, TRBJ2-1,
PRKN, TMEM222, HIGD2B, CCL27, FANCD2OS, DDOST, E2F1, PTDSS1, IPPK, HSPA14, OGFRL1, SLC47A2, AFF1, RBM6, HELZ, WDR5B, TXNDC5, AZGP1, PIF1, CNIH3, AHCYL1, PFDN5, PRPF6, PRAF2, DNAH12,
DHRS11, CGN, RBM33, CENPK, CFAP68, GEN1, MGAT5B, EGR1, CADPS2, BKGD, MVP, E4F1, PPP1R3F, EXD1, DCPS, CATSPER1, IFI16, RUFY2, LAMC1, MAPK12, RUNX3, SAMD10, TREML4, SLC2A9, TXNRD1,
EDA, TGFB1I1, LRPPRC, KIAA0586, MACROH2A2, AKIP1, ZNF454, FAT3, MOV10, HES4, IPO7, TRAPPC3, RANGAP1, IGLV1-40, MT1H, SLC1A6, CEP89, ASPSCR1, CLPP, TMA16, ADRA2A, LIMCH1, GFM2, OXNAD1, LRRC55,
ZNF711, HIC1, UBL3, SFXN2, MORN4, FBXO33, RCSD1, SFTA2, IMP4, HSPB1, ISCA2, KLHDC10, LUC7L, TLK1, COX5B, ZNF646, MPIG6B, CTDSPL2, SUSD3, IGLV3-9, TRAPPC11, ANKRD34B, ALKAL2, PRLH, EDRF1,
RHOQ, ATXN2L, KLHL9, TPM4, EXD3, KANK3, CANX, IQSEC1, EIF3H, GPR17, DEFB1, RHOF, MYO1A, SYTL5, F12, GTF2E1, DHODH, ZNF638, FZD9, PHLDB1, FABP3, CPNE2, PLEKHA5, SPATA16, DDA1,
PLEKHM3, NTN1, GNPNAT1, LRCH3, FRMD4A, BBS10, SLC22A23, SCLT1, PTCH2, PKD2, GPR160, SGK3, SPAG16, PPP1R9B, GOLGA4, KIF20B, IFT52, SYNJ2BP-COX16, LRRC28, SFTPA2, SYNDIG1L, LCA5L, NFX1, MTNAP1, TOPAZ1,
HMGN2, RAB4A, AK4, CALU, PTGER4, ARHGEF12, DNAJC6, TIGD2, RAPH1, ETAA1, HNRNPA0, CATSPERT, TOPORS, SLC30A5, ZFYVE28, LRRTM3, NCBP2, REG4, SUFU, MT4, CHCHD5, ADRA2B, RILPL1, UBE2H, CENPB,
KYNU, GPR146, NSUN5, ZDHHC7, PRR34, ADSS2, CPS1, FUT6, PCDH15, DHRS3, ADCY5, MCEE, EGLN3, NRP2, ARMH3, CHUK, KBTBD12, FRY, IKZF1, PLEKHG6, PCDHB3, ZMIZ2, MTMR3, MEOX1, PPIC,
CLTC, TRAV8-2, ATP9A, FXN, BIRC5, DNAJB11, NR1H3, PHC3, TGIF2, NPC1, FAM110B, MARCHF2, AGL, OMP, MS4A15, TGFBRAP1, HSCB, CEP63, H2AC20, SNAI1, EPHB4, SARS2, FAHD1, NCAPD3, DNAJC21,
GRAMD2A, IFITM5, NFU1, EVA1C, CLPX, MRPL20, ANG, ERCC6L2, PCDHGC4, AHSA2P, PGBD5, CSMD1, LAPTM4A, C6orf62, PABIR2, ZC3H4, ZBTB5, ATG101, SDHAF2, BAZ1A, CHRNB4, NIP7, DNAJC14, LIMK1, ENAH,
STK4, TRIO, ZRANB3, NEDD8-MDP1, ZSCAN1, NOP9, CAPRIN2, TRAPPC8, SNRPF, GRM3, RNF103, RASSF3, JAGN1, CRCP, CNOT11, TUB, SULT1A2, SACK1D, ZNF428, RMI2, PA2G4, ACYP1, ADGB, EYA4, OSGEP,
TET2, CBLN1, SPHKAP, IBTK, PFN4, PTRHD1, SLC26A5, NUP54, FGL2, EVC, TNFRSF14, CYP2W1, RAD51B, COCH, SKIC3, C2CD4B, EMC8, CDKN1A, CDADC1, PCNA, MAP3K4, GEMIN2, NT5C1A, COMMD4, WNT11,
FAM89A, PDPN, CRLS1, LSM10, HSD17B11, PROK2, AK7, ZNF347, SELENOP, TRMT10B, MAVS, ATP6V1A, SIK3, TRABD2B, ATP13A4, SF3B1, ALKBH8, SMPD1, RAB22A, PKIG, TRIM11, GPX7, CCDC88B, CRHR2, SLC5A3,
TGFBR2, MEF2A, EFHB, CDKN1C, PWWP2A, ATF4, NSUN2, MAST4, GCSAM, NHEJ1, PLBD1, MED4, APBA1, IRX5, FAM9B, DISP3, SLIT2, KCTD19, CORO1A, CNRIP1, MREG, COX11, SNAPC5, CYCS, PLAT,
CTR9, KCNC3, PHC2, HNRNPL, RPS4X, FDX1, MAGED1, NLGN4X, ARHGEF16, MRO, SNX12, PPEF1, JRK, SERPINH1, WDR83, ZNF670-ZNF695, UNG, SPOCK1, RPS21, EPHB3, TOB2, CCDC38, ADCYAP1R1, MYL12A, TOR1B,
NEURL1B, UTP14A, PDLIM3, DAPP1, CEP43, IFT57, CCDC180, ANKRA2, MYCL, PTPRC, C2orf42, UXS1, TMED2, CIMIP1, KIFAP3, DAO, PSPH, PTGFR, ZNF442, NDST2, ATP6V0C, PLEKHA2, ZBTB1, SLC25A14, NEGR1,
HMGN3, VIRMA, VPS13D, ZBTB38, CHM, FBXO31, CDCA7, PDIA3, SEC16A, PTAFR, ACSF2, PDE12, DICER1, CCDC85A, ZNF765, DCDC2, GALNT12, AGTRAP, KLHL3, CHRDL1, NDRG1, CIAO1, IFNGR1, FIRRM, QTGAL,
CCDC138, MICOS10-NBL1, ZNF699, C17orf113, ECHDC2, FNDC7, DYNC1I1, C1orf174, SEC61G, BSN, USP40, CCT3, SYNGAP1, CLDN23, DMTN, CCL15, SLC35F2, SLC3A2, RGS1, RTN4, NDUFAF8, PNCK, MARCHF4, CA5B, FANCL,
POLR3E, ANGPTL2, ZNF81, HSPE1-MOB4, ABCG2, NCOR2, RPS6, TSG101, CALHM5, ZC3H8, GRAMD2B, CCNO, TCERG1, TPP2, CFAP251, PIP5K1B, PUS7L, TSC22D2, TWF1, RBM4, CCDC28A-AS1, RFFL, NHS, ME2, GPAT3,
TBC1D10B, AARD, HSPA1L, ZNF337, EIF5A, INAFM1, ACP3, COQ6, SMG7, C4orf46, TMEM214, CNPY4, PCDHA12, PCDHGB3, KTN1, CRACDL, ZNF556, GGCT, LHX9, PTPA, UHMK1, SCML1, ARMC7, ZBTB21, FLOT1,
PTCD2, CNPPD1, GPC4, TUBGCP6, TMEM123, TMUB2, PPP1R26, STAM, TONSL, PDCD5, CACNG2, SON, OAS2, NIPBL, CNEP1R1, SORCS2, PAIP2, ZDHHC5, TOMM20L, CARINH, IL6, HAS3, OSR2, FBXW11, SEMA6A,
KNOP1, FOXA2, ASRGL1, KREMEN2, ZC4H2, SRRM3, TCF7, ANKRD55, FAM53B, TTC38, PIM3, SLC4A2, BCL2L2, CASZ1, ZBTB24, ZNF234, CSTB, NBEAL1, POLE4, B4GALT7, SNX11, VAC14, FOXN1, F3, TMEM198,
TRAV36DV7, BLK, TMEM209, VWA1, MYLIP, ATPAF1, G6PC3, C19orf38, RPS20, ADIPOQ, ESD, KLHDC9, IER5, CCDC88A, IFITM3, MLLT1, UBE2D2, OBI1, CPT1B, PDLIM7, CIDEB, EGFR, ATP6V0B, HEXIM1, CNN1,
RBM17, CEPT1, SEMA4A, WAPL, BORA, PRSS50, MPST, DBNL, NMU, RAB39B, TAFAZZIN, CGRRF1, RBKS, SUMF1, ANKRD6, PITPNM3, NOB1, CSRP2, TRAV2, MYBPHL, PAWR, ADAM11, REPS1, KLHL42, RBM22,
PHIP, SMARCA4, SLC14A1, PSKH2, TMEM14B, SLC25A38, ETS1, PIGH, HUWE1, LMNB1, CBL, GRIN2C, CDH22, PTPRF, RLF, AMD1, SBDS, LIG4, EIF1AD, GAD1, UBE2K, MDS2, NAA40, LMNTD1, MBD1,
LSG1, PCDHGB1, FOXS1, GALNT6, CACNA2D2, KIAA1143, PRKD2, C2CD2L, SAMD12, D2HGDH, TAF1D, MOB1B, TMEM79, NPIPB2, ZNF808, ICAM1, RHBDD3, HAGH, KCNK7, MPPE1, MTCH1, PDE7A, GTF2IRD2B, TMEM41A, CEMIP2,
HSD17B2, YIF1A, GAL3ST4, CRNKL1, TMEM62, ZSWIM1, AP3D1, POLM, MON1B, ZNF205, MSRB2, ROM1, SUPT20H, KCNIP2, HIPK3, GLMP, SAP30L, SLC47A1, BNIP3L, NOL10, ADAMTS18, CTSC, RRBP1, MARCHF8, MNS1,
OSBPL9, IRF7, MARCHF5, SCN3B, DNAJC3, PLPP2, ZNF607, NRG1, IQSEC3, AIMP2, NRBF2, SIX5, IRF1, SBSN, ZNF321P, PFDN1, H2AJ, HEMK2, CACNA1S, NOC4L, CALCOCO1, ALAS1, CYTH4, GPBAR1, ITGA10,
CATSPERG, KBTBD2, CES5A, ZMYM5, SLC35B3, DARS2, DYRK1B, FBXO43, ANKRD49, TBCA, SELENOH, SSBP4, XRN2, SLC9D1, ZNF784, TRAJ41, PIEZO1, MBTPS1, DNAJC2, SPAG1, SHKBP1, ARHGEF3, TRMT2A, KIF11, PRDM8,
SERPINI1, RRS1, UGP2, ERCC3, SLC35F6, FBXO22, THBS4, SLC4A1AP, UFSP2, GAS1, CEP41, DTNA, NAA10, TMTC4, CPNE5, IFFO2, ZNF461, TDRD7, TUT4, SAMD4B, CCDC106, ZBTB48, C2CD5, RGS14, MAPRE3,
CACNA1A, LETM2, HCFC2, DOCK3, SLC5A9, PUS7, CCT6A, SPARCL1, TK2, TCEA1, COPE, SGIP1, PLEKHG4, CYB5R5, ALOX12B, RRP9, STK11IP, KPTN, CDK16, TENM2, GPATCH3, MORN3, ACYP2, SWAP70, RAB20,
ARHGEF7, BARD1, ZNF18, RWDD3, CRISPLD1, FAM117A, SSBP1, CMIP, SLC35A3, RAB24, SKAP2, KIN, RPL26L1, THG1L, SLC38A8, C8orf88, DHCR24, MDFIC, PDLIM2, NARS1, SMIM5, LCMT2, ECPAS, SNX14, TSPYL4,
CP, UBE2Q2, NOL4, MORC4, HSPA1A, SBK2, EXOC1L, TMEM254, SLK, EP300, RPLP2, NOTCH2, TATDN1, GTPBP3, LRRC25, IBA57, SYT6, AKAP8, EEF1AKMT2, RSRP1, INIP, LYPD6, MND1, MON2, PLA2R1,
DAAM1, SMARCD2, GSTM1, TSLP, SLC39A9, TIMM44, CASK, BCS1L, UBE2R2, RFX2, C4orf36, PRKCA, MEX3B, SLC25A17, SIN3B, MYPOP, NXT1, NAA30, KCTD7, PNLDC1, IL15RA, TBC1D1, MRS2, CREB5, GLIS3,
CDC20, TNFSF15, CHAC2, POM121, MBOAT2, GNB2, PTGER1, ADAM32, TBC1D2B, ATP6V1B2, CASP8, TCEA3, NOS1, DPYS, COPG1, DNAAF10, VKORC1L1, PRTFDC1, FOXRED1, SLC25A10, KCNA6, CCSAP, RHOT2, LY6G5C, ATP10B,
IFT46, PDSS2, RARA, ABI3BP, ZNF598, DMAP1, UBL5, RAD9B, ACOT2, ZNF397, LRRTM4, TAFA4, GIGYF1, AURKB, MRPS34, FCRL2, PPARD, POGLUT3, FHIP1A, SYNPO2L, GPR75, MYO1F, GUSB, TUSC2, IFITM2,
CD55, RASAL2, VCL, TRIM13, TTC3, MAFB, AMOTL1, CNTLN, RUFY1, TYW5, C5orf24, SEC13, ZSCAN10, DACT3, PIK3R3, ZSWIM6, CHRNA7, FNBP4, PIGB, BAZ1B, SSTR2, EXOC3L1, SSRP1, CCDC148, LIPT1,
OLFML3, RWDD2B, VWA7, SMKR1, LPP, CTNS, USP12, RTN4RL2, ACSL1, AMIGO1, SPAG9, SNRNP27, SAMD15, YY1AP1, KCNJ10, TRIR, TOR1A, DOCK6, DRC11, KCNAB2, CDC45, MCL1, WBP4, TTC22, TM9SF1,
OSTF1, TMSB15B, XKR6, CAMTA2, EDIL3, IFT56, SLC16A13, PINX1, HCN3, DIABLO, ARMC2, SELENOS, AVPR1B, CLEC16A, RET, MRPL21, RGPD8, ABHD13, UPP1, C1QTNF2, ALG9, ORAI2, CLN5, EIF4A1, SP5,
SLC10A2, C1orf146, SCO2, TLCD3A, TIMM13, MTFR1, SRSF3, C5orf47, YARS1, PTCH1, NKAIN2, ZMAT5, PSG6, PMS2, ARL4A, AGPAT3, AKAP10, NSL1, ARHGAP39, LBH, N4BP2, NSD3, UPRT, MIS18A, NGLY1,
MEIS3, FOXO4, STAT4, BCLAF1, ZBTB7C, NPEPL1, CLEC2A, NMB, FIBP, AHR, NUDT5, KDELR1, TRPM4, PGBD1, PGR, YAP1, PPP1R13B, CDC26, ZNF596, ARFIP1, PTGIR, CNIH1, NAPG, TAF6L, ZCCHC17,
ELP3, NFKBIA, LZTS1, SCIMP, BIN1, USP9X, FKBP2, CTSD, MAPK14, SFT2D2, SPPL2A, SZRD1, CHST7, ENTPD8, SAA2-SAA4, ZFHX4, HMCES, DEPDC7, RAB3IL1, MAD2L1, SDC3, ST6GALNAC2, CERCAM, EPB41L3, CCP110,
UTP15, ANKRD20A2P, SV2A, RASL11A, VWCE, PSEN1, ANKRD22, ADCY7, GFUS, SNRNP70, ARL6, MAP4K2, HMGXB3, RBM24, WDR18, ATP6V0D2, HOXD12, CHD7, ADAMTS17, PTPRK, LTN1, TNFRSF10D, TSR2, SERPINB2, ACAP1,
ZBED4, PNPT1, DCAF6, OLA1, CCDC34, OFD1, ABCF3, TMEM97, ANKZF1, SRP19, TRNT1, GLRA2, RTN3, PRRT2, DNAAF3, PRRT4, MAP1A, PLPP3, OOEP, ZNF562, ARPC2, MORN5, GIPR, H2AC6, ATR,
HOXB5, VIM, PPP1R15A, OLFM4, PTS, TMOD4, MTRNR2L8, CD83, PANX3, NFKBID, RASSF8, HROB, ZNF878, PRLR, ADRB1, GALNT1, NPHS1, CCDC127, RNF130, CCDC85C, B3GALT5, SLC61A1, ABHD14A, CCNA2, SMYD2,
PLA2G4C, DNAI1, TPPP3, GRK3, PRR29, DMXL1, MAP9, TLCD1, GABRA5, C5orf46, SRGAP1, CAT, PRKAB2, MSRB1, IFT74, FZD8, POLR3C, NABP1, EVA1A, IL23A, ZNF185, STRADB, ADAMTS6, PRPF4, TMEFF1,
PSME3, TIAL1, MICB, TRIM14, METRNL, ELOVL4, STXBP2, NHLRC4, IGLV3-10, ADCK1, PRKAR1A, SLC12A9, RAD51AP2, PCDH1, RIOX1, RASAL1, THAP4, KPNA1, MMP19, SEC22A, ZNF248, PAQR4, DIDO1, SNX16, STAG1,
ACTR3C, KRTAP4-5, CENPE, MYO9A, DHTKD1, BOC, FKBP10, ITPRIP, ARPP19, CDK8, ADORA2B, NOX1, PTRH2, SDHAF4, ZNF354B, SH3TC2, DNAAF6, SNAI3, RDH10, PRDX5, MTO1, PLCD3, TAOK3, CHEK2, ACAP3,
KRT10, SLC25A48, SIGLEC15, CEP70, LENEP, NKAPD1, LCN10, KANK2, UBLCP1, PEX1, SNRPD2, TCHP, PURA, SIPA1, PFN3, JPH1, CCDC170, ANKLE2, RIGI, WDFY1, EPN2, BCL9, TCF15, DDX11, PFKM,
SERGEF, DLL4, KCTD3, DPH6, COX18, PCSK1, CYP2S1, DGKZ, LPAR3, PCBD1, BDKRB2, RRP12, NAV3, PKP3, SDHAF3, F11R, C21orf58, RPL37, THBS3, TUBG1, SLC66A3, MRPL32, PPM1G, NAT1, CASP2,
PDSS1, CCDC22, ZNF160, CCDC120, TOP2A, DNASE1L2, GNPTG, HDGFL3, PPP6R2, PGGHG, GINS4, EBPL, FBXL18, ZNF609, FMOD, ZNF138, NFYB, USP51, MCM5, CHCHD1, RUSF1, MRPL19, EIF3F, GNAI3, NOG,
RUMY2, SNRPA1, EPHB6, LTBR, INSRR, SYT12, EOMES, FTCDNL1, KAT2A, MAP3K13, POFUT1, FECH, EXTL2, CDYL2, PSMG4, IRX3, PSMD14, NPTXR, PHF21B, RASL10B, SNRNP200, DHX34, MAP3K14, SSX2IP, GABRB3,
ACSS3, NUDC, AMACR, TTC39B, AURKC, CBLC, TOMM22, GLDC, CACNG7, USP37, OLIG1, MDM2, SAP18, FNDC3A, TRDMT1, SLC16A6, ANAPC4, C3, POFUT4, POMT2, RAB18, KIF18A, TRAV12-1, NENF, ZCRB1,
EMC10, FOXJ1, FOXA3, EPB41L5, DUSP1, LZTS2, AP1G2, IQCC, WDR38, AXIN1, C15orf61, ZNF182, UBE2D1, ZNF174, CLCF1, UBE2G1, PPP2R2A, SLC35E3, LUM, GALC, STX5, OGA, ISOC1, ZNF155, MIDEAS,
MMUT, SLC30A1, SLC35B2, WWP2, ARHGAP32, RPL22L1, RHBDD2, GJC3, IL17D, MAGEB2, BEND4, PLEKHM2, VPS26A, IMPDH1, CELF6, NHSL3, SYTL2, SIRT4, CFAP20DC, TGIF2-RAB5IF, CD300A, MAPDA, VSTM2A, DENND2B, POP5,
RPTOR, RNF214, TRMT10C, USP15, HABP4, MELK, TRAF3IP3, PLPP6, ZNF382, PHF3, OSBPL11, SNRPE, TESK1, SLC38A1, SLC12A2, MRPS27, GAMT, SLC71A2, CCSER1, GYG1, SLC25A30, MZT1, FANCE, NOTCH1, F2RL2,
C1orf56, MYO15A, EHD1, BRMS1L, SUPT16H, LIX1, VDAC1, IGSF9, HEPACAM2, PRIMA1, ITM2A, SCIN, NDE1, CACNA1E, YTHDF3, FBXO41, WDR33, BRD3, CYP11B1, POLDIP2, ABHD10, NREP, PIGN, FBXO27, CTSB,
CLPS, ZKSCAN8, P3H2, LARP1, KCTD4, POGZ, ZSWIM3, DNAJC24, NDUFAF5, FASTKD3, TMEM132A, WDR75, MTMR4, MTPAP, GAPDH, GLS2, IFTAP, IFITM10, ANAPC16, KCTD18, COMMD3, MARF1, ZNF740, APOBEC3D, CMC2,
NADSYN1, ROBO3, TRIM24, ALKBH3, CAD, METTL6, SMAP1, UQCC1, EFCAB13, ZDHHC15, KBTBD7, AP4S1, MRRF, PHACTR2, DIXDC1, SLC25A22, INHA, VAPB, FAM228B, PSRC1, SCARA5, ABCA1, MEIG1, KTI12, CAPN12,
PSMB3, COQ9, BAZ2A, MUC3A, L3MBTL1, TMEM37, ART4, DHRS4, RPS6KA2, ZNF419, EPB41L1, IL18, MT1G, RAB23, C11orf68, SPOCK3, TINCR, KMO, MCM3AP, TRAV25, PIN4, KLF11, KCTD20, NPPB, FSD1L,
GUF1, TFB1M, RRP1B, CCNG1, PLXDC1, UNC13D, NUDT7, TRAV3, PTK2B, KRR1, OXCT1, CAPN10, OSTC, RCC1, VWC2L, RGCC, ARL13B, STX11, CXCL1, ACP6, MAGEF1, MIS12, LHFPL3, TSPAN13, NCDN,
RAE1, IPO8, OR13G1, NPHP4, RCBTB1, EFCAB14, HACL2, CATSPER4, CNIH2, BOD1L1, NDUFB11, CFLAR, GINS2, TARBP2, IGLV1-36, RGS10, UPK1A, MYBPC2, ABCA10, ZWINT, LMO4, ALDH4A1, TRIM46, ASB5, RIIAD1,
NME4, FBXW4, KCNV1, SLC68A1, PFDN2, FAM228A, CSRNP1, TOP3A, ENC1, PROM1, PSMC5, CHLSN, PIGF, ACVR1C, C3orf85, KDM5B, TMEM150A, MYO1H, PSMB7, ZNF597, TAGLN2, FRK, RAB8B, FRMD6, MARS1,
TBC1D10A, ZNF467, RPL35A, R3HDM2, ADAMTS15, LSM14B, PXMP4, TBX3, MAP3K6, RPS23, EMC1, KDM1B, TMEM14A, MPHOSPH10, ISM2, FGFR2, SEMA3B, APOBEC3A, CARD19, AGAP3, FUT1, TBX2, MACROD1, CAPN1, GAL3ST1,
PTPN9, ZNF354A, LITAF, ACOX2, SLC39A4, CDK18, MRPL46, COPA, POPDC1, ZMYM4, ORC1, PARD6A, HTRA1, STARD10, ABL2, ANKIB1, TMPO, ZNF805, HNRNPC, MICOS10, C12orf43, PCLO, EEPD1, ZNF48, FBXO21,
MLLT6, MRPS28, RNASE6, ZDHHC19, EPHA7, FOS, AP1G1, KMT2B, UTS2R, SCN4B, TLR10, ATP5MG, CCNJL, DNAI3, MAB21L1, GTF2H5, NAA20, HEXD, CAV1, CDCA3, SETDB2, PNMA2, ATP6V0E1, CDC42SE2, SCAP,
BRK1, PSPC1, AQP4, CCT2, CCDC85B, PGK1, TLCD5, TTC23, SAXO1, GOLT1A, NMT1, REDIC1, YME1L1, ENPP1, ITGB1, DOK2, DOCK8, FRMPD4, ARRDC4, COQ2, DBF4, FNDC3B, USP18, PIMREG, TMCC3,
SOX13, CRYBG2, RHOC, SYT8, HEATR1, NPFF, RMDN3, VRK3, KLHDC1, CD3D, FASTKD1, MRPS18C, MFSD8, ARHGEF11, CDK15, CCZ1, TMEM192, NT5C3A, ROMO1, POLB, SRGAP3, WDR45B, SNX2, HYPK, RALBP1,
SLIRP-OT1, GNA12, NF1, ADCY1, UQCC5, CITED1, SH3GL3, KIAA0319, RSPH1, MARVELD2, CTC1, FBLIM1, LARP4, ZDHHC9, CINP, NPR2, ZNF639, CHKB-CPT1B, NRP1, VASH1, HAT1, ZNF837, UBE2E3, TRAV13-2, RRAD,
PRELID3A, LIN7B, ENO3, TSLIG3B, ELOF1, PTPN11, RPAP2, SNAPIN, DSG2, MFAP2, ALKBH2, NUP62, AMN1, RAPGEF5, LRRC43, BBIP1, ITGB3, NMNAT2, OGFOD3, TRIM16, TPP1, CAMTA1, UTP4, USP53, NKAP,
NHLRC3, MOSPD2, FLI1, TRIM39, MBNL3, INAFM2, LPCAT4, RRH, GNB1L, SLC35A5, TRHDE, GIMD1, CRTC2, RNF44, MAP3K12, DIMT1, RPL19, ADGRL4, HDAC7, TBX18, MYO1D, USP35, TNFSF13, DMBX1, MMP16,
VPS26B, USP19, QPCT, INPP4B, GSN, TXNDC16, CREG1, NETO2, CCDC77, SPTBN5, NUDT19, FNIP1, COPS4, EXOC6, BRCC3, KDM4B, SPIN1, NFATC3, ADTRP, LRRC45, WDR3, KDELR2, ADIPOR2, CISD1, TMCO4,
INCA1, NAA25, BMPR1B, PIGK, CASC3, BEGAIN, RAG1, GOSR1, ZNF629, TNPO2, ELOC, IGHMBP2, FBN1, ZNF529, UNC93A, TSLIG3A, BRPF1, SLC9A9, TMEM150C, PAF1, HRCT1, GCGR, HECW2, SP6, RPS27L,
RBBP5, HNRNPU, H1-10, FRYL, TAOK2, AGO4, LXN, DLG5, BRD7, SHISA4, COL9A3, GTF2A1, GSDMD, CCDC122, ELAC1, NBDY, SDF2, EEF2, LRRC8A, CTSA, RPL32, MORC2, PKHD1, PBX3, CADM1,
CCDC159, ETFBKMT, UROS, KLHL8, SDCBP, TTC13, GNG11, ATG12, ARHGEF17, OTUB2, ABCA5, IQANK1, MACC1, FGFR4, ACAT1, MRPS23, IDUA, AP1M2, SPSB2, SMYD4, RAB5A, CDK9, DDX1, TOP6BL, RPA1,
VKORC1, COX19, TRIM61, CCNQ, CHFR, HAL, PSMB4, MAMDC4, CFAP298, MCCC2, TMEM183A, AUP1, TTC31, ANP32E, MTG2, SPRED2, TCL1A, HSBP1L1, ZBTB8A, ZNF445, TBC1D24, PRR15, PRKAG2, DYNC2I1, DUSP12,
SNRPD1, BAK1, CASP6, DTNBP1, MYO5A, ABHD5, SALL2, MYRIP, VPS37B, SLC46A1, RIPOR1, JAG1, DCTN6, ETHE1, ZNF280C, SVIL, FAM217B, CD8A, ATP2B2, NNAT, COX17, WDR24, ZNF514, SLC25A46, FBXL20,
PRKAR2B, NOP14, METTL16, CCDC15, MB21D2, RPA2, CENPU, RNASEH1, SLC16A14, ADGRB3, ZFP1, HAPLN1, TTBK1, MYO9B, TANGO2, FBXO4, PCSK7, ZC3H10, ZNF219, TSPOAP1, TRAJ11, SPATA12, CEBPD, SCG5, TENM3,
IKZF4, OR6B3, RAC1, LRRN3, RPL39, HASPIN, GNAQ, TCEANC, YWHAG, RNF186, AMFR, ZGLP1, PGRMC1, BAD, DMAC2L, NPHS2, CCDC152, PCSK4, MRPL12, TMEM217, CDKN2A, ZIC1, HDAC10, SEMA4D, AMER3,
OBSL1, HDAC6, CCDC91, SIRT1, RGMA, NLRP1, PARP11, S100A4, PPP4R3B, TSACC, APOLD1, DPY19L2, DDX3X, UBTF, EIF2AK4, PSMB9, RAP2A, AHI1, ITGAX, KANTR, NCAM2, PDCD2L, LCE1B, SEMA5B, UBE2V2,
SLC35B1, TTC39A, NCOA5, FDPS, PDCD4, FANCM, FAM107B, PCED1B, LMBRD2, BEST2, ARID4A, GLE1, PXN, P4HA2, RGS22, KCNT1, EDN1, AANAT, ZNF16, SMAD1, IGSF6, KCNAB3, CHRNA2, INO80, TMEM8B,
CEP72, CCDC112, DR1, METTL8, CDC27, H2AC21, SIGLECL1, ELOVL1, ZNF436, EXOSC3, P4HB, TSEN2, DNAAF1, FUCA1, RNF121, HSPBP1, AVP, NHLRC1, FCF1, CCDC110, GPX1, STXBP1, EDAR, SORL1, RAD1,
GK5, NCAPG2, PLK3, MT-ND4L, CUL2, TFDP1, TEN1, CDC42BPG, ZNF846, TREM1, TRAPPC1, FLT3, MRPL53, NOD2, ST7, FKBP11, TNFAIP8, CFAP96, SLC35D3, WDR93, CAPN13, AFG1L, SAYSD1, ZNF33B, DDX54,
H2AZ2, PYCR2, VASP, EXOSC7, MEIS2, CSF2RA, ANKAR, FKTN, FOXC1, DPYSL3, SRPK2, HYOU1, COX6B2, IGHV6-1, ARSG, TTC5, DGUOK, GDPD2, PIGM, RAB7B, UBR2, CCDC141, RAB9A, COL6A1, TMBIM6
